GO term: monocarboxylic acid metabolic process
Species: Dictyostelium discoideum
Database: Gene Ontology annotations
Description: The chemical reactions and pathways involving monocarboxylic acids, any organic acid containing one carboxyl (COOH) group or anion (COO-).
Identifier: GO:0032787
Synonyms: monocarboxylate metabolic process; monocarboxylic acid metabolism
Parent terms: is a carboxylic acid metabolic process
Child terms with annotated genes: acetate metabolic process (2); lactate metabolic process (1); pyruvate metabolic process (19); fatty acid metabolic process (132); pantothenate metabolic process (2); glyoxylate metabolic process (6); monocarboxylic acid catabolic process (40); monocarboxylic acid biosynthetic process (80)
Aspect: biological process
Evidence codes: IEA electronic annotation

Genes annotated directly (3):
- DDB_G0280465 (hypothetical protein): involved in, IEA
- pks17 (beta-ketoacyl synthase family protein): involved in, IEA
- pks16 (beta-ketoacyl synthase family protein): involved in, IEA

Further genes annotated to more specific terms (159):
abcD1 abcD2 abcD3 abhd acbA accA acly acoA agxt aslA-1 auh cshA cutA dcd2A dcd2B DDB_G0268346 DDB_G0269356 DDB_G0269724 DDB_G0270106 DDB_G0270312 DDB_G0270558 DDB_G0270806 DDB_G0270990 DDB_G0271066 DDB_G0271340
DDB_G0271730 DDB_G0271866 DDB_G0272012 DDB_G0273017 DDB_G0273105 DDB_G0273837 DDB_G0274339 DDB_G0274585 DDB_G0274669 DDB_G0275269 DDB_G0275923 DDB_G0276065 DDB_G0276245 DDB_G0276321 DDB_G0276337 DDB_G0277477 DDB_G0277569 DDB_G0278113 DDB_G0278621 DDB_G0278683 DDB_G0279561 DDB_G0280831 DDB_G0281523 DDB_G0281965 DDB_G0282341
DDB_G0282495 DDB_G0283551 DDB_G0283553 DDB_G0283595 DDB_G0284963 DDB_G0285519 DDB_G0286637 DDB_G0286669 DDB_G0286679 DDB_G0287281 DDB_G0287501 DDB_G0287519 DDB_G0288001 DDB_G0288735 DDB_G0288801 DDB_G0289147 DDB_G0289539 DDB_G0289839 DDB_G0289993 DDB_G0290089 DDB_G0290225 DDB_G0290557 DDB_G0291354 DDB_G0292110 DDB_G0292340
DDB_G0292402 DDB_G0293354 DDB_G0293542 DDB_G0294553 DDB_G0294627 DDB_G0349042 ech1 echs1 eloA enoA enoB etfa etfb fadA fadB fah fba fcsA fcsB gcdh glk gltA gpdA gpi gpmA
gpsn2 masA masB mecr mfeA mfeB ndufab1 panC pccB pdhA pdhB pdhC pdhX pfkA pgkA pks10 pks13 pks14 pks15 pks18 pks19 pks2 pks21 pks22 pks23
pks24 pks25 pks26 pks27 pks28 pks29 pks3 pks30 pks31 pks32 pks33 pks34 pks35 pks36 pks38 pks39 pks40 pks41 pks42 pks44 pks45 pks5 pks6 pks7 pks8
pks9 plaA prpD pyk sre1 srr stlA stlB tpiA
